# spinal cord motor neuron differentiation

Organism: Xenopus tropicalis
Source: Gene Ontology annotations
Aspect: biological process
Evidence codes: IEA electronic annotation

The process in which neuroepithelial cells in the ventral neural tube acquire specialized structural and/or functional features of motor neurons. Motor neurons innervate an effector (muscle or glandular) tissue and are responsible for transmission of motor impulses from the brain to the periphery. Differentiation includes the processes involved in commitment of a cell to a specific fate.

Genes annotated directly (1):
- zc4h2 (zinc finger, C4H2 domain containing): acts upstream of or within, IEA

Further genes annotated to more specific terms (5):
lmo4, LOC100486032, mnx1, ventx2, ventx2.2

Identifier: GO:0021522
Parent terms: is a cell differentiation in spinal cord; is a central nervous system neuron differentiation; part of ventral spinal cord development
Child terms with annotated genes: spinal cord motor neuron cell fate specification (5)
